Relations of Homo sapiens COL3A1 in curated interaction databases, through Pathway Commons

COL3A1 interacts with AP2B1 (IntAct/BioGRID) [PMID 32296183]; C1QTNF1 (BioGRID) [PMID 33961781]; CAND1 (IntAct/BioGRID) [PMID 21145461]; CAPN1 (BIND/HPRD) [PMID 12358155]; COL1A2 (BioGRID) [PMID 24981860]; DDR1 (IntAct/DIP/HPRD) [PMID 9659900, 22483115]; DDR2 (HPRD) [PMID 9659899]; DISC1 (IntAct) [PMID 31413325]; ERAL1 (IntAct/BioGRID) [PMID 26186194, 28514442, 33961781]; FGF7 (HPRD) [PMID 11973338]; HNF1A (BIND) [PMID 14988562]; HTRA1 (HPRD) [PMID 15101818]; KLHL12 (IntAct) [PMID 32296183]; KRAS (BioGRID) [PMID 30639242]; LAIR2 (BioGRID) [PMID 33961781]; LOX (IntAct) [PMID 21690299]; MAG (BioGRID/HPRD) [PMID 2446864]; MYC (BioGRID) [PMID 35013218]; MYOC (BioGRID/HPRD) [PMID 16289162]; PAX3 (IntAct/BioGRID) [PMID 24981860]; PCOLCE (HPRD) [PMID 12105202]; PDGFA (BioGRID) [PMID 8900172]; PDGFB (BioGRID) [PMID 8900172]; SP1 (BioGRID) [PMID 22266860]; SPARC (IntAct/DIP/BioGRID/HPRD) [PMID 2745554, 19011090].
COL3A1 interacts with TFAP2C (IntAct) [PMID 24835590]; TGOLN2 (BioGRID) [PMID 35696571]; THBS1 (BioGRID/HPRD) [PMID 3571333]; TIMM44 (BioGRID) [PMID 33961781]; VWF (BioGRID) [PMID 16420575].